Organism: Sus scrofa
Source: Gene Ontology annotations
Aspect: biological process
Evidence codes: IEA electronic annotation

Genes annotated directly (1):
- PLPP6: involved in, IEA

GO term: positive regulation of neutrophil activation
Any process that activates or increases the frequency, rate or extent of neutrophil activation.
Identifier: GO:1902565
Synonyms: up regulation of neutrophil activation; up-regulation of neutrophil activation; upregulation of neutrophil activation
Parent terms: is a positive regulation of leukocyte activation; is a regulation of neutrophil activation
Regulates: positively regulates neutrophil activation
